Organism: Homo sapiens
Source: Probes & Drugs

Targets (4):
- GAA (alpha glucosidase): inhibitor
- GANAB (glucosidase II alpha subunit): inhibitor
- GANC (glucosidase alpha, neutral C): inhibitor
- MGAM (maltase-glucoamylase): inhibitor

Compound: MALTOSE
